N-acetylglutamate synthase deficiency
Homo sapiens, Rat Genome Database disease ontology annotations

A urea cycle disorder characterized by accumulation of ammonia in the blood that has material basis in homozygous or compound heterozygous mutation in the NAGS gene on chromosome 17q21.31.

Identifier: DOID:0112258
Synonyms: hyperammonemia due to N-acetylglutamate synthase deficiency; hyperammonemia due to N-acetylglutamate synthetase deficiency; N-Acetyl Glutamate Synthetase Deficiency; N-acetylglutamate synthetase deficiency; NAGSD; NAGS deficiency
Parent terms: is a autosomal recessive disease; is a urea cycle disorder
Evidence codes: EXP inferred from experiment; IAGP association of genotype and phenotype

Genes annotated directly (1):
- NAGS (N-acetylglutamate synthase): EXP from CTD PMID:12594532; IAGP from ClinVar; IAGP from OMIM; 4 more
